Facial telangiectasia in butterfly midface distribution
Homo sapiens, Human Phenotype Ontology gene annotations

Telangiectases (small dilated blood vessels) located near the surface of the skin in a butterfly midface distribution.

Identifier: HP:0005598
Synonyms: Butterfly facial telangiectasia
Parent terms: is a Facial telangiectasia

Genes with this phenotype in their diseases (2):
- BLM (BLM RecQ like helicase): Bloom syndrome (OMIM:210900)
- SOX18 (SRY-box transcription factor 18): hypotrichosis-lymphedema-telangiectasia-renal defect syndrome (OMIM:137940)
